# LNMICC (lncRNA associated with lymph node metastasis in cervical cancer)

Organism: Homo sapiens
Source: LncTarD

Targets, other relation (2):
- NPM1 (nucleophosmin 1): Cervical cancer, interact with protein, lipid metabolic process(+);cell metastasis(+); PMID 29229603, 30134946
- FABP5 (fatty acid binding protein 5): Cervical cancer, lipid metabolic process(+);cell metastasis(+); PMID 29229603, 30134946
